Organism: Rattus norvegicus
Source: Gene Ontology annotations
Aspect: molecular function
Evidence codes: IEA electronic annotation; ISO sequence orthology; ISS sequence or structural similarity

Genes annotated directly (3):
- Npy: enables, IEA; ISO
- Nps: enables, ISS; IEA; ISO
- Npff: enables, IEA; ISO

Genes annotated directly: enables, ISO (4):
Hcrt, Nmu, Npvf, Tac1

Shown not to apply (1):
- Npvf : enables, ISO

Further genes annotated to more specific terms (25):
Oxt, Nppa, Nmb, Gal, Vip, Ucn3, Avp, Cartpt, Agrp, Pyy, Cck, Ecrg4, Nts, Spx, Vgf, Calca, Cort, Adcyap1, Ppy, Qrfp, Ucn2, Ghrh, Grp, Prlh, Asip

GO term: neuropeptide activity
The receptor ligand activity of any polypeptide expressed in, and secreted from a neuron.
Identifier: GO:0160041
Parent terms: is a receptor ligand activity
Child terms with annotated genes: neuropeptide hormone activity (29)
